GO term: brahma complex
Species: Bos taurus
Database: Gene Ontology annotations
Description: A SWI/SNF-type complex that contains 8 to 14 proteins, including both conserved (core) and nonconserved components; contains the ATPase product of the Drosophila brm (brahma) or mammalian SMARCA2/BAF190B/BRM gene, or an ortholog thereof.
Identifier: GO:0035060
Synonyms: BRM complex
Parent terms: is a SWI/SNF superfamily-type complex
Aspect: cellular component
Evidence codes: IBA biological aspect of ancestor; IEA electronic annotation

Genes annotated directly (3):
- ARID1A (AT-rich interaction domain 1A): part of, IEA
- ARID1B (AT-rich interaction domain 1B): part of, IEA
- SMARCB1 (SWI/SNF related, matrix associated, actin dependent regulator of chromatin, subfamily b, member 1): part of, IBA
